Relations of Homo sapiens ITPK1 in MSigDB transcription factor motif sets, through Pathway Commons

ITPK1 has its expression controlled by CEBPA; MAFG; MEIS1; TCF3.